# Homocarnosinosis

Organism: Rattus norvegicus
Source: SMPDB, Enrichment Map gene sets
Note: members projected from human orthologs

Genes (19):
Abat, Aldh5a1, Cad, Cps1, Gad1, Gclc, Gclm, Gfpt1, Gls2, Glud1, Gmps, Gnpnat1, Got2, Gpt, Gsr, Gss, Nagk, Ppat, Qars1

Identifier: SMP0000385
